enlarged fourth ventricle
Rattus norvegicus, Rat Genome Database, Mammalian Phenotype annotations

increased size of the irregularly shaped cavity in the rhombencephalon, between the medulla oblongata, the pons, and the isthmus in front, and the cerebellum behind; it is continuous with the central canal of the cord below and with the cerebral aqueduct above, and through its lateral and median apertures it communicates with the subarachnoid space

Identifier: MP:0008534
Synonyms: enlarged 4th ventricle; enlarged IVth ventricle; enlarged rhombencephalic ventricle; enlarged ventricle of rhombencephalon; enlarged ventriculus quartus; increased fourth ventricle size
Parent terms: is a abnormal fourth ventricle morphology; is a enlarged brain ventricles

Genes whose perturbation gives this phenotype (1):
- L1cam (L1 cell adhesion molecule): PMID:30738385
